# ALK2

Organism: Homo sapiens
Source: Harmonizome dataset Kinase Library Serine Threonine Kinome Atlas
Set type: kinase
Association: substrate-kinase associations from high-thorughput phosphoproteomics data
Measurement: protein phosphorylation by PSPA

activin A receptor, type I. Activins are dimeric growth and differentiation factors which belong to the transforming growth factor-beta (TGF-beta) superfamily of structurally related signaling proteins. Activins signal through a heteromeric complex of receptor serine kinases which include at least two type I ( I and IB) and two type II (II and IIB) receptors. These receptors are all transmembrane proteins, composed of a ligand-binding extracellular domain with cysteine-rich region, a transmembrane domain, and a cytoplasmic domain with predicted serine/threonine specificity. Type I receptors are essential for signaling; and type II receptors are required for binding ligands and for expression of type I receptors. Type I and II receptors form a stable complex after ligand binding, resulting in phosphorylation of type I receptors by type II receptors. This gene encodes activin A type I receptor which signals a particular transcriptional response in concert with activin type II receptors. Mutations in this gene are associated with fibrodysplasia ossificans progressive. [provided by RefSeq, Jul 2008] (NCBI Entrez Gene Database, 90)

Genes (100):
- STK3 (serine/threonine kinase 3)
- TTN (titin)
- NCOR1 (nuclear receptor corepressor 1)
- MARCHF7 (membrane associated ring-CH-type finger 7)
- G3BP2 (G3BP stress granule assembly factor 2)
- FTO (FTO alpha-ketoglutarate dependent dioxygenase)
- PRMT6 (protein arginine methyltransferase 6)
- RBPJ (recombination signal binding protein for immunoglobulin kappa J region)
- TRIM33 (tripartite motif containing 33)
- NPM3 (nucleophosmin/nucleoplasmin 3)
- NEK1 (NIMA related kinase 1)
- TAOK3 (TAO kinase 3)
- PNISR (PNN interacting serine and arginine rich protein)
- AQR (aquarius intron-binding spliceosomal factor)
- STK4 (serine/threonine kinase 4)
- SENP6 (SUMO specific peptidase 6)
- SENP2 (SUMO specific peptidase 2)
- FBLN2 (fibulin 2)
- MRE11 (MRE11 double strand break repair nuclease)
- EIF5B (eukaryotic translation initiation factor 5B)
- TUBB3 (tubulin beta 3 class III)
- TUBB1 (tubulin beta 1 class VI)
- HP1BP3 (heterochromatin protein 1 binding protein 3)
- CHGB (chromogranin B)
- SUPT6H (SPT6 homolog, histone chaperone and transcription elongation factor)
- EIF2B5 (eukaryotic translation initiation factor 2B subunit epsilon)
- ARID4A (AT-rich interaction domain 4A)
- CFTR (CF transmembrane conductance regulator)
- IRAG1 (inositol 1,4,5-triphosphate receptor associated 1)
- XRN1 (5'-3' exoribonuclease 1)
- WBP11 (WW domain binding protein 11)
- BRMS1 (BRMS1 transcriptional repressor and anoikis regulator)
- STRN4 (striatin 4)
- PRPF38A (pre-mRNA processing factor 38A)
- ZCRB1 (zinc finger CCHC-type and RNA binding motif containing 1)
- SUDS3 (SIN3A corepressor complex component SDS3)
- CCDC97 (coiled-coil domain containing 97)
- SMARCA4 (SWI/SNF related BAF chromatin remodeling complex subunit ATPase 4)
- SMARCA2 (SWI/SNF related BAF chromatin remodeling complex subunit ATPase 2)
- MYBL2 (MYB proto-oncogene like 2)
- DNAJC2 (DnaJ heat shock protein family (Hsp40) member C2)
- NUCLEOLIN (nucleolin multifunctional protein)
- MIER1 (MIER1 transcriptional regulator)
- RPS18 (ribosomal protein S18)
- MLPH (melanophilin)
- NPHP1 (nephrocystin 1)
- WASHC2C (WASH complex subunit 2C)
- WASHC2A (WASH complex subunit 2A)
- CLGN (calmegin)
- NOM1 (nucleolar protein with MIF4G domain 1)
- TCOF1 (treacle ribosome biogenesis factor 1)
- PRDM4 (PR/SET domain 4)
- XPC (XPC complex subunit, DNA damage recognition and repair factor)
- NOP2 (NOP2 nucleolar protein)
- GTF2F1 (general transcription factor IIF subunit 1)
- NACA2 (nascent polypeptide associated complex subunit alpha 2)
- COIL (coilin)
- SARNP (SAP domain containing ribonucleoprotein)
- DEK (DEK proto-oncogene)
- LIG1 (DNA ligase 1)
- PRPF3 (pre-mRNA processing factor 3)
- CERS2 (ceramide synthase 2)
- MYBBP1A (MYB binding protein 1a)
- MAPKBP1 (mitogen-activated protein kinase binding protein 1)
- BCLAF1 (BCL2 associated transcription factor 1)
- PCNP (PEST proteolytic signal containing nuclear protein)
- SSRP1 (structure specific recognition protein 1)
- NACA (nascent polypeptide associated complex subunit alpha)
- ANTXR1 (ANTXR cell adhesion molecule 1)
- ZEB1 (zinc finger E-box binding homeobox 1)
- PCM1 (pericentriolar material 1)
- TYSND1 (trypsin like peroxisomal matrix peptidase 1)
- NASP (nuclear autoantigenic sperm protein)
- KRI1 (KRI1 homolog)
- TFIP11 (tuftelin interacting protein 11)
- PURB (purine rich element binding protein B)
- CREB1 (cAMP responsive element binding protein 1)
- EIF1AD (eukaryotic translation initiation factor 1A domain containing)
- BRF1 (BRF1 general transcription factor IIIB subunit)
- U2SURP (U2 snRNP associated SURP domain containing)
- PELP1 (proline, glutamate and leucine rich protein 1)
- NES (nestin)
- CPSF3 (cleavage and polyadenylation specific factor 3)
- MTRES1 (mitochondrial transcription rescue factor 1)
- CTDP1 (CTD phosphatase 1)
- EIF4G3 (eukaryotic translation initiation factor 4 gamma 3)
- CBL (Cbl proto-oncogene)
- HIRIP3 (HIRA interacting protein 3)
- SPAG1 (sperm associated antigen 1)
- LAT2 (linker for activation of T cells family member 2)
- MSL3 (MSL complex subunit 3)
- GPATCH11 (G-patch domain containing 11)
- UBR5 (ubiquitin protein ligase E3 component n-recognin 5)
- CAST (calpastatin)
- SETD1B (SET domain containing 1B, histone lysine methyltransferase)
- KIF1B (kinesin family member 1B)
- EEF1B2 (eukaryotic translation elongation factor 1 beta 2)
- CIRSR (corepressor of RBPJ and splicing regulator)
- FAM161A (FAM161 centrosomal protein A)
- EIF4G2 (eukaryotic translation initiation factor 4 gamma 2)
